# MAP kinase tyrosine/serine/threonine phosphatase activity

Organism: Drosophila melanogaster
Source: Gene Ontology annotations
Aspect: molecular function
Evidence codes: IBA biological aspect of ancestor; IDA direct assay; IEA electronic annotation; IMP mutant phenotype; ISS sequence or structural similarity

Catalysis of the reaction: MAP kinase serine/threonine/tyrosine phosphate + H2O = MAP kinase serine/threonine/tyrosine + phosphate.

Genes annotated directly (3):
- puc (puckered): enables, IBA
- Mkp3 (Mitogen-activated protein kinase phosphatase 3): enables, IEA; IBA
- Mkp (MAP kinase-specific phosphatase): enables, ISS PMID:10903144

Shown not to apply (1):
- ssh (slingshot): enables, IDA PMID:16169194; IMP PMID:16169194

Identifier: GO:0017017
Synonyms: dual-specificity MAP kinase phosphatase activity
Parent terms: is a protein tyrosine/serine/threonine phosphatase activity; is a MAP kinase phosphatase activity
